negative regulation of interleukin-1 alpha production (GO:0032690)
Mus musculus, miEAA, GO Annotations indirect mature

microRNAs (3):
mmu-miR-15a-5p mmu-miR-29a-3p mmu-miR-758-3p
